Organism: Homo sapiens
Source: Enrichr library Jensen DISEASES
Set type: genes associated with a disease
Resource: http://diseases.jensenlab.org/

Genes (10):
- ATP12A (ATPase H+/K+ transporting non-gastric alpha2 subunit)
- ATP4A (ATPase H+/K+ transporting subunit alpha)
- CXCL8 (C-X-C motif chemokine ligand 8)
- CYP2C19 (cytochrome P450 family 2 subfamily C member 19)
- KANTR (KANTR integral membrane protein)
- LAT2 (linker for activation of T cells family member 2)
- OCM (oncomodulin)
- OCM2 (oncomodulin 2)
- PGC (progastricsin)
- PTGS2 (prostaglandin-endoperoxide synthase 2)

Gene set: Peptic ulcer disease
